Organism: Homo sapiens
Source: Harmonizome dataset PFOCR Pathway Figure Associations 2024
Set type: pathway
Association: protein-pathway associations extracted from figures in published literature
Measurement: association by literature curation

Genes (9):
ACTA2, SMAD2, SLC44A2, NRP1, RUNX1, TAGLN, ITGB3, SMAD3, KLF4

Set: PMC11324288__F1
SLC44A2 mediates the VSMC phenotypic switch in aortic aneurysm (Pathway Figure Optical Character Recognition, )
Study: PMC11324288
Link: https://pfocr.wikipathways.org/figures/PMC11324288__F1.html
